# Abnormal enteric ganglion morphology

Organism: Homo sapiens
Source: Human Phenotype Ontology gene annotations

An abnormality of the enteric nervous system, which comprises two types of ganglia, the myenteric (Auerbach's) and submucosal (Meissner's) plexuses. The enteric nervous system functions to control gut movement, fluid exchange between the gut and its lumen, and local blood flow.

Genes with this phenotype in their diseases (2):
- RET (ret proto-oncogene): Hirschsprung disease, susceptibility to, 1 (OMIM:142623)
- ZEB2 (zinc finger E-box binding homeobox 2): Mowat-Wilson syndrome (OMIM:235730)

Further genes annotated to more specific terms (149):
ABCD1 ACTG2 AHI1 APC2 ARL13B ARL3 ARL6 ARMC9 ARVCF ARX ASCL1 ATP7A ATRX B9D1 B9D2 BBIP1 BBS1 BBS10 BBS12 BBS2 BBS4 BBS5 BBS7 BBS9 BCOR
BDNF BRCA1 BRCA2 BRIP1 CBY1 CC2D2A CCDC28B CEP104 CEP120 CEP19 CEP290 CEP41 CFAP418 COMT CPLANE1 CSPP1 DDX3X DDX59 DHCR7 ECE1 EDN3 EDNRB ERBB2 ERBB3 ERCC4
FAAP100 FANCA FANCB FANCC FANCD2 FANCE FANCF FANCG FANCI FANCL FANCM FOXF1 GDNF GP1BB HIRA HYLS1 IFT172 IFT27 IFT74 INPP5E JMJD1C KATNIP KIAA0586 KIAA0753 KIFBP
KIT KITLG KRAS L1CAM LBX1 LZTFL1 MAD2L2 MBTPS2 MITF MKKS MKS1 MYO1H NAA10 NPHP1 NRTN NSD1 OFD1 PALB2 PAX3 PDE6D PGAP2 PGAP3 PHOX2B PIBF1 PIGL
PIGN PIGO PIGV PIGW PIGY RAD51 RAD51C RFWD3 RMRP RPGRIP1L RREB1 SALL4 SCAPER SCLT1 SDCCAG8 SEC24C SEMA3C SEMA3D SETBP1 SF3B4 SH2B1 SLC6A8 SLX4 SMO SNAI2
SOX10 SREBF1 SUFU TBX1 TCF4 TCTN1 TCTN2 TCTN3 TMEM138 TMEM216 TMEM218 TMEM231 TMEM237 TMEM67 TOGARAM1 TRIM32 TTC8 TUBA1A TYR UBE2T UFD1 WDPCP XRCC2 ZNF423

Identifier: HP:0004362
Synonyms: Abnormality of enteric ganglion morphology
Parent terms: is a Abnormal enteric nervous system morphology
Child terms with annotated genes: Aganglionic megacolon (151); Total intestinal aganglionosis (1)
